Organism: Homo sapiens
Source: Enrichr library Orphanet Augmented 2021
Set type: genes associated with a disease
Resource: http://www.orphadata.org/

Genes (101):
- ABL1 (ABL proto-oncogene 1, non-receptor tyrosine kinase)
- ADAM15 (ADAM metallopeptidase domain 15)
- AGRN (agrin)
- AHCY (adenosylhomocysteinase)
- ALDH4A1 (aldehyde dehydrogenase 4 family member A1)
- AP1S1 (adaptor related protein complex 1 subunit sigma 1)
- ARHGEF17 (Rho guanine nucleotide exchange factor 17)
- ATAD3A (ATPase family AAA domain containing 3A)
- B4GALT2 (beta-1,4-galactosyltransferase 2)
- BCAR1 (BCAR1 scaffold protein, Cas family member)
- BOK (BCL2 family apoptosis regulator BOK)
- BSG (basigin (Ok blood group))
- CALR (calreticulin)
- CASKIN2 (CASK interacting protein 2)
- CD151 (CD151 molecule (Raph blood group))
- CD276 (CD276 molecule)
- CHPF (chondroitin polymerizing factor)
- CNOT12 (CCR4-NOT transcription complex subunit 12)
- DAG1 (dystroglycan 1)
- DAPK3 (death associated protein kinase 3)
- DOLK (dolichol kinase)
- DYNC2I2 (dynein 2 intermediate chain 2)
- EPHA2 (EPH receptor A2)
- EPHB4 (EPH receptor B4)
- ERF (ETS2 repressor factor)
- FAM234A (family with sequence similarity 234 member A)
- FKBP10 (FKBP prolyl isomerase 10)
- FSTL3 (follistatin like 3)
- GANAB (glucosidase II alpha subunit)
- GIPC1 (GIPC PDZ domain containing family member 1)
- GLIS2 (GLIS family zinc finger 2)
- GPC1 (glypican 1)
- GPS1 (G protein pathway suppressor 1)
- HACL2 (2-hydroxyacyl-CoA lyase 2)
- HDLBP (high density lipoprotein binding protein)
- HSPG2 (heparan sulfate proteoglycan 2)
- HYAL2 (hyaluronidase 2)
- IFRD2 (interferon related developmental regulator 2)
- ISOC2 (isochorismatase domain containing 2)
- LAMB2 (laminin subunit beta 2)
- LRP5 (LDL receptor related protein 5)
- LRRC42 (leucine rich repeat containing 42)
- MARVELD1 (MARVEL domain containing 1)
- MEX3D (mex-3 RNA binding family member D)
- MMP15 (matrix metallopeptidase 15)
- MOGS (mannosyl-oligosaccharide glucosidase)
- MPZL1 (myelin protein zero like 1)
- NAGLU (N-acetyl-alpha-glucosaminidase)
- NCLN (nicalin)
- NECTIN2 (nectin cell adhesion molecule 2)
- NFE2L1 (NFE2 like bZIP transcription factor 1)
- NIBAN2 (niban apoptosis regulator 2)
- NR2F6 (nuclear receptor subfamily 2 group F member 6)
- NT5DC2 (5'-nucleotidase domain containing 2)
- P4HB (prolyl 4-hydroxylase subunit beta)
- PACSIN3 (protein kinase C and casein kinase substrate in neurons 3)
- PLCB3 (phospholipase C beta 3)
- PLOD1 (procollagen-lysine,2-oxoglutarate 5-dioxygenase 1)
- PLXNA1 (plexin A1)
- POFUT1 (protein O-fucosyltransferase 1)
- PPP1R14B (protein phosphatase 1 regulatory inhibitor subunit 14B)
- PSMB5 (proteasome 20S subunit beta 5)
- PSMD3 (proteasome 26S subunit, non-ATPase 3)
- RHBDF1 (rhomboid 5 homolog 1)
- SCRIB (scribble planar cell polarity protein)
- SEC61A1 (SEC61 translocon subunit alpha 1)
- SEMA3F (semaphorin 3F)
- SERPINH1 (serpin family H member 1)
- SH3GL1 (SH3 domain containing GRB2 like 1, endophilin A2)
- SHB (SH2 domain containing adaptor protein B)
- SHC1 (SHC adaptor protein 1)
- SIX5 (SIX homeobox 5)
- SLC25A1 (solute carrier family 25 member 1)
- SLC25A10 (solute carrier family 25 member 10)
- SLC33A2 (solute carrier family 33 member 2)
- SLC35B2 (solute carrier family 35 member B2)
- SLC39A1 (solute carrier family 39 member 1)
- SLC39A7 (solute carrier family 39 member 7)
- SLC4A2 (solute carrier family 4 member 2)
- SLC52A2 (solute carrier family 52 member 2)
- SNX33 (sorting nexin 33)
- SPR (sepiapterin reductase)
- SYDE1 (synapse defective Rho GTPase activating protein 1)
- TBC1D16 (TBC1 domain family member 16)
- TEAD2 (TEA domain transcription factor 2)
- TEAD3 (TEA domain transcription factor 3)
- TEAD4 (TEA domain transcription factor 4)
- TMEM115 (transmembrane protein 115)
- TMEM184B (transmembrane protein 184B)
- TNFAIP1 (TNF alpha induced protein 1)
- TNFRSF12A (TNF receptor superfamily member 12A)
- TRAF7 (TNF receptor associated factor 7)
- TSPAN4 (tetraspanin 4)
- UBTD1 (ubiquitin domain containing 1)
- USP5 (ubiquitin specific peptidase 5)
- VARS1 (valyl-tRNA synthetase 1)
- VAT1 (vesicle amine transport 1)
- WFS1 (wolframin ER transmembrane glycoprotein)
- YIF1A (Yip1 interacting factor homolog A, membrane trafficking protein)
- ZNF205 (zinc finger protein 205)
- ZNF768 (zinc finger protein 768)

Gene list: Cleft lip and palate-craniofacial dysmorphism-congenital heart defect-hearing loss syndrome ORPHA:508476
